bilirubin transmembrane transporter activity
Sus scrofa, Gene Ontology annotations

Enables the transfer of bilirubin from one side of a membrane to the other. Bilirubin is a linear tetrapyrrole produced in the reticuloendothelial system from biliverdin and transported to the liver as a complex with serum albumin. In the liver, bilirubin is converted to bilirubin bisglucuronide, which is excreted in the bile.

Identifier: GO:0015127
Parent terms: is a dicarboxylic acid transmembrane transporter activity
Aspect: molecular function
Evidence codes: IEA electronic annotation

Genes annotated directly (1):
- ABCC2 (ATP binding cassette subfamily C member 2): enables, IEA
